Organism: Homo sapiens
Source: Harmonizome dataset GO Biological Process Annotations 2015
Set type: biological process

Genes (420):
ARHGEF18, CYTH4, DOCK3, SEMA4D, TBC1D9B, TBC1D2B, RIN2, TBC1D3H, MADD, SOS1, FZD10, AGAP7P, S100A10, RIC8A, AFDN, RSU1, PREX2, RAP1GAP, ITSN2, FAM13B, SNX18, SERGEF, GDI1, ARHGAP35, TIAM1,
RASGEF1C, GAPVD1, FARP2, DOCK1, AGAP4, RASA3, AKAP13, TBC1D8, PKP4, ACAP1, SMAP2, CDKL5, RALGPS2, AGAP11, TBC1D15, CYTH1, DENND1A, TBC1D19, HERC2, BCAR3, DOCK10, PLEKHG7, GBF1, FGD3, RASGRF2,
TRIO, OCRL, RALGPS1, ARHGAP26, DENND1C, RGS9, RASA1, FGD4, TBC1D22A, ARHGAP29, TBC1D21, ARHGAP10, FGD6, TAGAP, RGS1, IQSEC3, GDPGP1, PTGIR, ARHGAP11B, TBCD, ARHGEF26, HRAS, TBC1D1, ADAP2, TBXA2R,
ARHGEF2, STARD13, RABEP1, BCAS3, VAV1, RABGAP1, CYTH3, RASGRF1, SMAP1, PSD3, RASA4B, CHM, BIN1, AGAP1, RAPGEF3, ARHGAP31, ACAP2, RGS14, ARHGEF3, GIT1, ARHGAP21, EPS8L1, LIMS1, GNAO1, GMIP,
RGS13, PLEKHG3, GCGR, ARFGAP3, EIF2B5, DENND4A, AGAP3, IQSEC2, RASGRP2, RAB3IP, CCL11, ARHGAP24, ARFGEF3, RANBP1, PIN1, TBC1D9, TIAM2, KNDC1, TBC1D13, RGS17, AGAP5, ARHGAP25, ARHGDIB, BNIP2, RASGEF1B,
ARHGAP8, ARHGAP32, ARHGEF39, RALGDS, RGS10, HERC1, DOCK6, SIPA1L2, TBC1D10A, RAPGEF5, DOCK2, SGSM3, AXIN1, ERRFI1, DENND2C, LOC101060321, ALDH1A1, EVI5, ARHGEF15, DENND5A, ARHGAP15, DNMBP, NDEL1, FGD1, RP2,
RCBTB2, EPS8L2, NCKAP1L, RGP1, RAPGEF2, JUN, RAB3GAP1, RGS12, SRGAP2, RGL2, RGS2, RGS18, BCR, PSD2, PGAM5, ITSN1, PLEKHG4, PLEKHG1, DOCK4, EIF2B4, ARHGAP42, ARHGEF1, TBC1D30, PSD4, RANGRF,
RALBP1, RGL4, SIPA1L3, RGS11, ABR, RIN1, RGS3, ARFGEF2, SH2D3C, FARP1, RGS22, RCC1, RAP1GAP2, RGS21, TBC1D25, ARHGAP20, ARHGAP18, ECT2L, CHN1, AGRN, OPHN1, RIN3, HACD3, ARHGEF40, SBF2,
PLEKHG2, DENND2A, TBC1D17, IQGAP1, EIF2B1, ARFGAP2, TBC1D22B, ELMOD1, RGS6, GARNL3, TBC1D26, ARFGAP1, TBC1D20, MYO9A, PSD, GDI2, ARHGEF11, ADRB1, ARHGAP19, DENND2D, TSC2, ARHGEF25, ARHGAP27, USP6NL, CCL26,
DOCK9, OBSCN, FGD2, RASAL2, RAPGEF6, MON2, PLCE1, ARHGAP12, RANBP10, RGL3, RABIF, SH3BP1, CDC42EP2, AGAP9, LAMTOR1, VPS9D1, KALRN, RAPGEF4, PLEKHG6, DIS3, ARHGEF17, DAB2IP, LAMTOR4, ADAP1, THY1,
ALS2, ARHGDIG, LOC101060376, MCF2, ARHGAP36, SYNGAP1, SH2D3A, RAP1GDS1, RASGRP4, PLCB1, TBC1D10B, RAB3GAP2, TBC1D8B, DENND1B, TBC1D2, MYO9B, DEPDC5, VAV2, ERBB2, ANKRD27, RABGEF1, LAMTOR2, RGS20, LAMTOR5, ARAP2,
RASA4, FBXO8, TBC1D12, ARHGEF28, PCP2, RGS4, RANGAP1, SIPA1, TBC1D16, FGD5, PLXNB1, AGAP2, FAM13A, ELMOD2, LOC102723859, RAB3IL1, CYTH2, ADCYAP1, RINL, ARHGEF37, RASGRP3, RASGEF1A, RAPGEFL1, ASAP2, DENND4B,
GSK3B, ARFGEF1, LRRK2, SH3BGRL3, RASAL1, DOCK8, ACAP3, ARHGEF9, ARHGAP6, RPGR, RAPGEF1, RGS16, EZH2, RASA2, ARHGAP1, USP17L2, DENND6A, CCL24, TRAPPC4, ARHGEF5, EIF2B2, TBC1D4, CAV2, F11R, GNAQ,
RIC1, RGS7, PLEKHG4B, ARHGAP23, ARHGAP17, NPRL2, MCF2L2, SOS2, ARHGEF38, ALS2CL, ECT2, FNIP1, SRGAP3, DEPDC1B, NTRK1, RASAL3, ARHGAP11A, TRAPPC1, CCL19, RGS5, SPATA13, ASAP3, ARAP3, TBC1D5, ARAP1,
SRGAP1, IQSEC1, DEPDC1, AGAP6, ARHGEF33, ARHGEF10L, LLGL1, TBC1D14, LAMTOR3, ARHGAP44, SNX13, TBC1D10C, DENND3, DOCK11, RGS19, RACGAP1, ARRB1, ARHGEF10, ARHGEF7, DOCK5, ARHGAP22, NF1, RIC8B, NET1, ARHGEF6,
ARHGEF19, RGL1, RAP1A, NGEF, CHN2, ARHGAP9, GRTP1, FFAR1, ARHGAP4, DLC1, EVI5L, ARHGAP33, ASAP1, SBF1, RACK1, VAV3, EIF2B3, DENND4C, WNT11, ARHGDIA, DENND6B, ARHGEF12, ARHGAP45, PREX1, SFRP1,
GIT2, CD40, PLEKHG5, MCF2L, ARHGAP5, DENND2B, SGSM2, AXIN2, TBC1D24, RGS8, P2RY12, STARD8, RABEP2, ARHGAP30, CHML, NPRL3, HTR2B, SNX9, DENND5B, RABGAP1L

Set: positive regulation of gtpase activity
Any process that activates or increases the activity of a GTPase. (Gene Ontology, GO_0043547)
Link: http://amigo.geneontology.org/amigo/term/GO:0043547
